# negative regulation of histone acetylation (GO:0035067)

Organism: Mus musculus
Source: miEAA, GO Annotations indirect mature

microRNAs (10):
- mmu-miR-3102-3p
- mmu-miR-7a-1-3p
- mmu-miR-34a-5p
- mmu-miR-466m-3p
- mmu-miR-466f-3p
- mmu-miR-3093-5p
- mmu-miR-466o-3p
- mmu-miR-7a-2-3p
- mmu-miR-181a-5p
- mmu-miR-21a-3p
